Cell type: Pericyte, Bone, Osteosarcoma
Species: Homo sapiens
Database: CellMarker 2.0
Cell Ontology: CL:0000669
Papers: Single-cell RNA landscape of intratumoral heterogeneity and immunosuppressive microenvironment in advanced osteosarcoma. Nature communications 2020 (PMID 33303760)
Tissue: Bone
Condition: Osteosarcoma

Marker genes (2):
- ACTA2 (actin alpha 2, smooth muscle): experiment (PMID 33303760)
- RGS5 (regulator of G protein signaling 5): experiment (PMID 33303760)
